Aeromonas hydrophila infection
Homo sapiens, DisGeNET, all sources

UMLS: C1112472
Class: Disease or Syndrome

Score below 0.1, mostly text-mined (16):
HSD11B2, CFI, IL17A, MBL2, PLAAT4, RNASE1, RNASE2, RNASE3, SLC6A2, PPIP5K1, ISYNA1, TOLLIP, MAVS, IFIH1, DHX58, STING1
